# DNA ligase activity

Organism: Danio rerio
Source: Gene Ontology annotations
Aspect: molecular function
Evidence codes: IEA electronic annotation

Catalysis of the formation of a phosphodiester bond between the 3'-hydroxyl group at the end of one DNA chain and the 5'-phosphate group at the end of another. This reaction requires an energy source such as ATP or NAD+.

Genes annotated directly (2):
- lig1 (DNA ligase 1): enables, IEA
- lig3 (DNA ligase 3): enables, IEA

Identifier: GO:0003909
Parent terms: is a ligase activity, forming phosphoric ester bonds; is a catalytic activity, acting on DNA
Child terms with annotated genes: DNA ligase (ATP) activity (2)
